histone H4 methyltransferase activity
Mus musculus, Gene Ontology annotations

Catalysis of the reaction: Catalysis of the reaction: S-adenosyl-L-methionine + a histone H4 = S-adenosyl-L-homocysteine + a methylated histone H4. Histone methylation generally occurs on either an arginine or a lysine residue.

Identifier: GO:0140939
Synonyms: histone H4 methylase activity; histone H4 methylation
Parent terms: is a histone methyltransferase activity
Child terms with annotated genes: histone H4K20 methyltransferase activity (9); histone H4R3 methyltransferase activity (5); histone H4K12 methyltransferase activity (1)
Aspect: molecular function
Evidence codes: IEA electronic annotation; ISO sequence orthology; ISS sequence or structural similarity

Genes annotated directly (3):
- Prmt7 (protein arginine N-methyltransferase 7): enables, ISS; IEA; ISO
- Prmt8 (protein arginine N-methyltransferase 8): enables, ISS; IEA; ISO
- Smyd3 (SET and MYND domain containing 3): enables, IEA; ISO

Further genes annotated to more specific terms (14):
- Prmt6 (protein arginine N-methyltransferase 6)
- Nsd1 (nuclear receptor-binding SET-domain protein 1)
- Setd4 (SET domain containing 4)
- Kmt5c (lysine methyltransferase 5C)
- Kmt5b (lysine methyltransferase 5B)
- Smyd5 (SET and MYND domain containing 5)
- Prmt5 (protein arginine N-methyltransferase 5)
- Kmt5a (lysine methyltransferase 5A)
- Prmt3 (protein arginine N-methyltransferase 3)
- Hemk2 (HemK methyltransferase 2, ETF1 glutamine and histone H4 lysine)
- Prdm9 (PR domain containing 9)
- Trp53bp1 (transformation related protein 53 binding protein 1)
- Prmt1 (protein arginine N-methyltransferase 1)
- Prdm6 (PR domain containing 6)
